diencephalon development (GO:0021536)
Danio rerio, FishEnrichr library GO Biological Process GeneRIF Predicted zscore

Set type: genes predicted for the term from their co-expression with genes already linked to it

Genes (76):
- abrab (actin binding Rho activating protein b)
- aicda (activation induced cytidine deaminase)
- amh (anti-Mullerian hormone)
- asic1a (acid sensing ion channel subunit 1a)
- avpr1ab (arginine vasopressin receptor 1Ab)
- cc2d2a (coiled-coil and C2 domain containing 2A)
- cdx1a (caudal type homeobox 1a)
- celf2 (cugbp, Elav-like family member 2)
- chrna6 (cholinergic receptor, nicotinic, alpha 6)
- crb3a (crumbs cell polarity complex component 3a)
- cxcr2 (C-X-C motif chemokine receptor 2)
- cyp19a1a (cytochrome P450 family 19 subfamily A member 1a)
- cyp21a2 (cytochrome P450 family 21 subfamily A member 2)
- dand5 (DAN domain BMP antagonist family member 5)
- dnaaf11 (dynein axonemal assembly factor 11)
- draxina (dorsal inhibitory axon guidance protein a)
- egfra (epidermal growth factor receptor a (erythroblastic leukemia viral (v-erb-b) oncogene homolog, avian))
- elovl5 (ELOVL fatty acid elongase 5)
- fgf1a (fibroblast growth factor 1a)
- fgf23 (fibroblast growth factor 23)
- galr2b (galanin receptor 2b)
- gbp4 (guanylate binding protein 4)
- gcgrb (glucagon receptor b)
- gdnfa (glial cell derived neurotrophic factor a)
- hcrt (hypocretin neuropeptide precursor)
- hs2st1a (heparan sulfate 2-O-sulfotransferase 1a)
- hsp70.3 (heat shock cognate 70-kd protein, tandem duplicate 3)
- hsp90aa1.2 (heat shock protein 90 alpha family class A member 1, tandem duplicate 2)
- ifng1r (interferon gamma related)
- kcnj13 (potassium inwardly rectifying channel subfamily J member 13)
- kif7 (kinesin family member 7)
- ldb2a (LIM domain binding 2a)
- lhx4 (LIM homeobox 4)
- lmx1bb (LIM homeobox transcription factor 1, beta b)
- LOC100149700
- ly86 (lymphocyte antigen 86)
- mboat4 (membrane bound O-acyltransferase domain containing 4)
- mespba (mesoderm posterior ba)
- msi2b (musashi RNA-binding protein 2b)
- mtf1 (metal-regulatory transcription factor 1)
- mthfd1a (methylenetetrahydrofolate dehydrogenase (NADP+ dependent) 1a, methenyltetrahydrofolate cyclohydrolase, formyltetrahydrofolate synthetase)
- mul2 (mitochondrial E3 ubiquitin protein ligase 2)
- musk (muscle, skeletal, receptor tyrosine kinase)
- myod1 (myogenic differentiation 1)
- ndr2 (nodal-related 2)
- nes (nestin)
- npas4a (neuronal PAS domain protein 4a)
- npas4l (neuronal PAS domain protein 4 like)
- nphs1 (NPHS1 adhesion molecule, nephrin)
- nr5a1a (nuclear receptor subfamily 5, group A, member 1a)
- pax3b (paired box 3b)
- pcdh15a (protocadherin-related 15a)
- pdha1b (pyruvate dehydrogenase E1 subunit alpha 1b)
- pomk (protein O-mannose kinase)
- reep6 (receptor accessory protein 6)
- rnpc3 (RNA-binding region (RNP1, RRM) containing 3)
- robo4 (roundabout, axon guidance receptor, homolog 4 (Drosophila))
- scube1 (signal peptide, CUB domain, EGF-like 1)
- sim1a (SIM bHLH transcription factor 1a)
- slc4a1b (solute carrier family 4 member 1b (Diego blood group))
- slit2 (slit homolog 2 (Drosophila))
- smad7 (SMAD family member 7)
- smad9 (SMAD family member 9)
- snai1b (snail family zinc finger 1b)
- sox17 (SRY-box transcription factor 17)
- spred2b (sprouty related EVH1 domain containing 2b)
- tbx16l (T-box transcription factor 16, like)
- tll1 (tolloid-like 1)
- tmem41b (transmembrane protein 41B)
- twsg1a (twisted gastrulation BMP signaling modulator 1a)
- unc119a1 (unc-119 lipid binding chaperone a1)
- wnt3a (wingless-type MMTV integration site family, member 3A)
- zbtb33 (zinc finger and BTB domain containing 33)
- zdhhc16a (zDHHC palmitoyltransferase 16a)
- zic3 (zic family member 3 heterotaxy 1 (odd-paired homolog, Drosophila))
- znfl1 (zinc finger-like gene 1)
